# BL553 (TRIM28)

Organism: Homo sapiens
Source: Harmonizome dataset NURSA Protein Complexes
Set type: protein complex
Association: protein-protein complex associations by identification of protein in complex recovered using IP-MS
Measurement: protein complex by immuno-precipitation followed by mass spectrometry

Genes (119):
- ACTC1 (actin alpha cardiac muscle 1)
- CBX3 (chromobox 3)
- CDC5L (cell division cycle 5 like)
- CKAP5 (cytoskeleton associated protein 5)
- CPSF6 (cleavage and polyadenylation specific factor 6)
- DCD (dermcidin)
- DDX17 (DEAD-box helicase 17)
- DDX21 (DExD-box helicase 21)
- DDX3X (DEAD-box helicase 3 X-linked)
- DDX46 (DEAD-box helicase 46)
- DDX5 (DEAD-box helicase 5)
- DHX15 (DEAH-box helicase 15)
- DHX9 (DExH-box helicase 9)
- DIAPH3 (diaphanous related formin 3)
- DNAJA1 (DnaJ heat shock protein family (Hsp40) member A1)
- DSG1 (desmoglein 1)
- DUT (deoxyuridine triphosphatase)
- EBNA1BP2 (EBNA1 binding protein 2)
- EEF1A1 (eukaryotic translation elongation factor 1 alpha 1)
- EIF4A1 (eukaryotic translation initiation factor 4A1)
- EIF4A2 (eukaryotic translation initiation factor 4A2)
- EXOSC4 (exosome component 4)
- EXOSC9 (exosome component 9)
- FIP1L1 (factor interacting with PAPOLA and CPSF1)
- FTH1 (ferritin heavy chain 1)
- FTL (ferritin light chain)
- GATAD2A (GATA zinc finger domain containing 2A)
- GTF2I (general transcription factor IIi)
- GTF3C3 (general transcription factor IIIC subunit 3)
- HCFC1 (host cell factor C1)
- HNRNPA1 (heterogeneous nuclear ribonucleoprotein A1)
- HNRNPA2B1 (heterogeneous nuclear ribonucleoprotein A2/B1)
- HNRNPC (heterogeneous nuclear ribonucleoprotein C)
- HNRNPD (heterogeneous nuclear ribonucleoprotein D)
- HNRNPK (heterogeneous nuclear ribonucleoprotein K)
- HNRNPM (heterogeneous nuclear ribonucleoprotein M)
- HNRNPR (heterogeneous nuclear ribonucleoprotein R)
- HNRNPU (heterogeneous nuclear ribonucleoprotein U)
- HSPA1B (heat shock protein family A (Hsp70) member 1B)
- HSPA5 (heat shock protein family A (Hsp70) member 5)
- HSPA6 (heat shock protein family A (Hsp70) member 6)
- HSPA8 (heat shock protein family A (Hsp70) member 8)
- HSPA9 (heat shock protein family A (Hsp70) member 9)
- HSPB1 (heat shock protein family B (small) member 1)
- ILF2 (interleukin enhancer binding factor 2)
- IPO8 (importin 8)
- KPNB1 (karyopherin subunit beta 1)
- LMNA (lamin A/C)
- MRE11 (MRE11 double strand break repair nuclease)
- MSH6 (mutS homolog 6)
- NDRG1 (N-myc downstream regulated 1)
- NONO (non-POU domain containing octamer binding)
- NPM1 (nucleophosmin 1)
- NUMA1 (nuclear mitotic apparatus protein 1)
- NUP153 (nucleoporin 153)
- PCBP2 (poly(rC) binding protein 2)
- PLOD1 (procollagen-lysine,2-oxoglutarate 5-dioxygenase 1)
- POGK (pogo transposable element derived with KRAB domain)
- PPP2CA (protein phosphatase 2 catalytic subunit alpha)
- PRDX1 (peroxiredoxin 1)
- PUF60 (poly(U) binding splicing factor 60)
- QKI (QKI, KH domain containing RNA binding)
- RARS1 (arginyl-tRNA synthetase 1)
- RBAK (RB associated KRAB zinc finger)
- RBBP4 (RB binding protein 4, chromatin remodeling factor)
- RBMXL1 (RBMX like 1)
- RCN1 (reticulocalbin 1)
- RFC1 (replication factor C subunit 1)
- RFC3 (replication factor C subunit 3)
- RFC4 (replication factor C subunit 4)
- RFC5 (replication factor C subunit 5)
- RPL10 (ribosomal protein L10)
- RPL10A (ribosomal protein L10a)
- RPL11 (ribosomal protein L11)
- RPL13 (ribosomal protein L13)
- RPL18 (ribosomal protein L18)
- RPL19 (ribosomal protein L19)
- RPL29 (ribosomal protein L29)
- RPL3 (ribosomal protein L3)
- RPL6 (ribosomal protein L6)
- RPL7 (ribosomal protein L7)
- RPL7A (ribosomal protein L7a)
- RPLP0 (ribosomal protein lateral stalk subunit P0)
- RPS3 (ribosomal protein S3)
- RPS3A (ribosomal protein S3A)
- RPS4Y1 (ribosomal protein S4 Y-linked 1)
- RPS8 (ribosomal protein S8)
- RRP12 (ribosomal RNA processing 12 homolog)
- RUVBL1 (RuvB like AAA ATPase 1)
- SCAF4 (SR-related CTD associated factor 4)
- SET (SET nuclear proto-oncogene)
- SF3B3 (splicing factor 3b subunit 3)
- SFPQ (splicing factor proline and glutamine rich)
- SMARCA4 (SWI/SNF related BAF chromatin remodeling complex subunit ATPase 4)
- SMARCA5 (SNF2 related chromatin remodeling ATPase 5)
- SNRNP200 (small nuclear ribonucleoprotein U5 subunit 200)
- SRSF11 (serine and arginine rich splicing factor 11)
- TARDBP (TAR DNA binding protein)
- TCOF1 (treacle ribosome biogenesis factor 1)
- TMPO (thymopoietin)
- TOP2A (DNA topoisomerase II alpha)
- TOP2B (DNA topoisomerase II beta)
- TRIM28 (tripartite motif containing 28)
- TRIM33 (tripartite motif containing 33)
- TRIP13 (thyroid hormone receptor interactor 13)
- TUBA1B (tubulin alpha 1b)
- TUBA3E (tubulin alpha 3e)
- TUBB (tubulin beta class I)
- TUBB4B (tubulin beta 4B class IVb)
- U2AF1 (U2 small nuclear RNA auxiliary factor 1)
- VIM (vimentin)
- WIZ (WIZ zinc finger)
- XRCC6 (X-ray repair cross complementing 6)
- ZFP1 (ZFP1 zinc finger protein)
- ZNF302 (zinc finger protein 302)
- ZNF460 (zinc finger protein 460)
- ZNF616 (zinc finger protein 616)
- ZNF670 (zinc finger protein 670)
- ZNF8 (zinc finger protein 8)
